Disease: childhood spinal muscular atrophy
Species: Danio rerio
Database: Alliance of Genome Resources disease annotations
Description: A spinal muscular atrophy that is associated with the survival of motor neuron protein in childhood and that has material basis in variation in the SMN gene.
Identifier: DOID:0060160
Synonyms: spinal muscular atrophies of childhood; spinal muscular atrophy 1; spinal muscular atrophy of childhood; survival motor neuron spinal muscular atrophy
Parent terms: is a spinal muscular atrophy; is a Nervous System Heredodegenerative Disorders
Child terms with annotated genes: intermediate spinal muscular atrophy (1); spinal muscular atrophy with progressive myoclonic epilepsy (2); juvenile spinal muscular atrophy (1); Werdnig-Hoffmann disease (2)
Evidence codes: IEA electronic annotation

Associated genes (2):
- smn1 (survival of motor neuron 1, telomeric): implicated via orthology, IEA based on SMN1 (Hsa), SMN2 (Hsa), Smn (Dme)
- ddx20 (DEAD-box helicase 20): implicated via orthology, IEA based on Gem3 (Dme)

Further genes annotated to more specific terms (3):
- asah1a (N-acylsphingosine amidohydrolase 1a)
- asah1b (N-acylsphingosine amidohydrolase 1b)
- vps54 (VPS54 subunit of GARP complex)
